# detection of bacterium (GO:0016045)

Organism: Homo sapiens
Source: miEAA, GO Annotations indirect mature

microRNAs (149):
- hsa-miR-16-5p
- hsa-miR-6766-5p
- hsa-miR-936
- hsa-miR-5001-5p
- hsa-miR-7856-5p
- hsa-miR-335-5p
- hsa-miR-450a-2-3p
- hsa-miR-5584-5p
- hsa-miR-6829-5p
- hsa-miR-548d-3p
- hsa-miR-4741
- hsa-miR-4423-5p
- hsa-miR-320c
- hsa-miR-4732-5p
- hsa-miR-124-3p
- hsa-miR-320b
- hsa-miR-6810-5p
- hsa-miR-615-3p
- hsa-miR-5692a
- hsa-miR-1587
- hsa-miR-4478
- hsa-miR-4477b
- hsa-miR-6756-5p
- hsa-miR-145-5p
- hsa-miR-548j-3p
- hsa-miR-122-5p
- hsa-miR-30a-3p
- hsa-miR-3120-3p
- hsa-miR-767-5p
- hsa-miR-6797-5p
- hsa-miR-6854-5p
- hsa-miR-502-5p
- hsa-miR-579-3p
- hsa-miR-1250-3p
- hsa-miR-4728-5p
- hsa-miR-6832-5p
- hsa-miR-4660
- hsa-miR-4534
- hsa-miR-744-3p
- hsa-miR-4656
- hsa-miR-30e-3p
- hsa-miR-7156-3p
- hsa-miR-548ae-3p
- hsa-miR-3129-5p
- hsa-miR-204-5p
- hsa-miR-6876-3p
- hsa-miR-148b-3p
- hsa-miR-1-3p
- hsa-miR-6130
- hsa-miR-148a-3p
- hsa-miR-4498
- hsa-miR-9-5p
- hsa-miR-6875-3p
- hsa-miR-30d-3p
- hsa-miR-153-5p
- hsa-miR-548am-3p
- hsa-miR-548x-3p
- hsa-miR-627-3p
- hsa-miR-218-5p
- hsa-miR-548ac
- hsa-miR-548aq-3p
- hsa-miR-6133
- hsa-miR-626
- hsa-miR-3714
- hsa-miR-6825-5p
- hsa-miR-4755-5p
- hsa-miR-1304-3p
- hsa-miR-4524b-3p
- hsa-miR-4675
- hsa-miR-183-5p
- hsa-miR-5584-3p
- hsa-miR-548ah-3p
- hsa-miR-10a-5p
- hsa-miR-22-5p
- hsa-miR-6832-3p
- hsa-miR-141-5p
- hsa-miR-6785-5p
- hsa-miR-4756-3p
- hsa-miR-5006-3p
- hsa-miR-320a-3p
- hsa-miR-937-5p
- hsa-miR-593-3p
- hsa-miR-1249-5p
- hsa-miR-149-3p
- hsa-miR-6750-5p
- hsa-miR-3148
- hsa-miR-8060
- hsa-miR-221-3p
- hsa-miR-9500
- hsa-miR-548ax
- hsa-miR-8081
- hsa-miR-664b-3p
- hsa-miR-215-5p
- hsa-miR-548ao-5p
- hsa-miR-762
- hsa-miR-509-3p
- hsa-miR-3929
- hsa-miR-6822-5p
- hsa-miR-5702
- hsa-miR-548h-3p
- hsa-miR-222-5p
- hsa-miR-1182
- hsa-miR-6501-5p
- hsa-miR-3674
- hsa-miR-2110
- hsa-miR-506-3p
- hsa-miR-6127
- hsa-miR-548aj-3p
- hsa-miR-6124
- hsa-miR-192-5p
- hsa-miR-6864-3p
- hsa-miR-3175
- hsa-miR-4492
- hsa-miR-4781-3p
- hsa-miR-495-5p
- hsa-miR-1301-3p
- hsa-miR-654-5p
- hsa-miR-335-3p
- hsa-miR-6857-5p
- hsa-miR-4670-3p
- hsa-miR-3978
- hsa-miR-139-3p
- hsa-miR-1306-5p
- hsa-miR-548bb-3p
- hsa-miR-5047
- hsa-miR-3672
- hsa-miR-199b-3p
- hsa-miR-4510
- hsa-miR-4524a-3p
- hsa-miR-6845-3p
- hsa-miR-6129
- hsa-miR-8082
- hsa-miR-627-5p
- hsa-miR-3910
- hsa-miR-5582-3p
- hsa-miR-6883-5p
- hsa-miR-199a-3p
- hsa-miR-3620-5p
- hsa-miR-6818-3p
- hsa-miR-152-3p
- hsa-miR-623
- hsa-miR-5696
- hsa-miR-548z
- hsa-miR-148a-5p
- hsa-miR-541-3p
- hsa-miR-6895-3p
- hsa-miR-10b-3p
- hsa-miR-211-5p
- hsa-miR-34a-5p
